Organism: Homo sapiens
Source: Enrichr
Each entry lists genes read from a pathway figure of a published paper.

PMC4026077 F1: SMO, KCTD11, HHIP, MYC, PTCH1, GLI2, GLI1, GLI3
PMC4939711 F3: TIGAR, MTHFD2, MTHFD2L, SHMT2, SHMT1, MTHFD1, MYC, F2
PMC3349255 F7: FOXA1, CREB1, TLE3, PAK1, ERBB2, FOS, RELB
PMC2704469 F8: PDGFRA, APC, OLIG1, OLIG2, TCF4
PMC4940627 F6: ABCB4, PC, ABCB11, PCX, ABCG5, LDLR
PMC4941269 F4: BMPR2, ID1, BAD, CRK, SNAI1
PMC4941544 F3: RALBP1, EGF, SMAD4, BAD, STAT3, BRCA2, TGFBR1
PMC4941807 F5: PROC, THBD, ANXA3, ANXA4, HGF, PROS1, A2M, TFPI
PMC4282831 F3: NRP1, IL1B, SEMA3A, C5, TCN1, CD55, CFB, CD55B
PMC4942776 F6: SUMO2, BAG2, SUMO3, AMFR, CFTR, SAE1
PMC4943391 F2: MC2R, CREB1, TYRP1, MLANA, MITF
PMC4944499 F7: SERPINB5, MAPK8, TP53TG5, ATM, TRP53TG5, MAP2K6, MDM2
PMC4944657 F6: IL4R, STAT1, SYK, STAT6, TLR4
PMC7703729 F8: CYP17A1, LHCGR, CYP11A1, STAR, FSHR, PGR, ESR2, CYP19A1
PMC4945713 F3: TH, CHAT, LIF, LIFR, NGF
PMC4945843 F1: ABCA1, FASN, ABCG1, HMGCR, CYP7A1, LDLR
PMC4945937 F8: PKM, LDHA, TIGAR, BAX, GLS, MDM2
PMC4946323 F7: CDK6, CDK4, CDK2, BAX, ATR, MDM2
PMC4946416 F1: RHEB, FASN, MYC, TSC2, TSC1, TCF4, MTOR, MDM2
PMC4946436 F8: CXCR4, ERBB2, ERBB3, RAC1, HRG
PMC4946926 F10: SRC, IL6, TBK1, TRAF6, TRAF3, TLR3
PMC4947555 F3: SPI1, ANXA2, CEBPE, PIM2, FOXO3
PMC4947825 F1: TF, PC, VWF, PCX, TRF, PLG, TFPI
PMC4948278 F4: SRC, BAD, CXCR4, TSPAN8, CRK, CD44
PMC4948278 F5: SRC, EPCAM, ILK, PTEN, CD44, GEM
PMC4949115 F2: IRF4, STAT6, JAK3, TYK2, JAK1, JAK2
PMC4950325 F6: CYP27A1, VIT, CYP27B1, CYP24A1, CYP2R1
PMC4954455 F6: CEBPA, TGFB2, ALPL, VCAM1, KLF15, MSC
PMC7337897 F6: CDK4, E2F1, MYC, CDK2, CDK1, MDM2
PMC4955846 F1: SYK, STAT3, TRAF6, IRAK1, IRAK4, GRB2, PDK1, JAK2
PMC4955940 F1: LCK, JUN, CD4, CD80, CD28
PMC4956099 F8: DDB2, XPA, ATM, XPC, ATR, ATRIP
PMC3786361 F1: AR, BTC, EGF, NRG1, TGFA, HBEGF, EGFR
PMC4957332 F4: G6PD, G6PDX, ASL, GAPDH-PS15, OTC, GAPDH, CS
PMC4957398 F2: UBC, PEX5, NBR1, ATM, ULK1
PMC4957599 F2: CDK6, CDK4, CDK2, ATM, MTOR, ATR
PMC4957615 F1: MYO1C, WHAMM, MYO6, TAX1BP1, OPTN, C3
PMC4958958 F1: MTRR, TPMT, MTHFD1, MTR, GNMT, TYMS, PACSIN2, DHFR
PMC4959097 F1: MVK, IDI1, IDI2, PMVK, LSS, HMGCR, MVD
PMC4959441 F1: NRAS, RALB, RALA, RCE1, HRAS, RALGDS, MTOR, EGFR

Collection: PFOCR Pathways 2023
